GO term: FAL1-SGD1 complex
Species: Saccharomyces cerevisiae S288C
Database: Gene Ontology annotations
Description: A protein complex involved in the 18S rRNA biogenesis. In S. cerevisiae this complex consists of Fal1p and Sgd1p and in humans this complex consists of NOM1 and eIF4AIII subunits.
Identifier: GO:0097078
Parent terms: is a protein-containing complex
Aspect: cellular component
Evidence codes: IDA direct assay; IPI physical interaction

Genes annotated directly (2):
- FAL1 (ATP-dependent RNA helicase FAL1): part of, IDA PMID:21576267; IPI with SGD1 PMID:21576267
- SGD1 (Sgd1p): part of, IDA PMID:21576267; IPI with FAL1 PMID:21576267
